DGIdb Drug Targets 2026
Organism: Homo sapiens
Source: Harmonizome
Sets of proteins targeted by drugs by data aggregation

SAR-20347: JAK1, TYK2, JAK3, JAK2
ML321: DRD2
SIMAZINE: KAT2A
  A diamino-1,3,5-triazine that is N,N'-diethyl-1,3,5-triazine-2,4-diamine substituted by a chloro group at position 6. (Chemical Entities of Biological Interest Ontology, CHEBI_27496)
OLSALAZINE SODIUM: ALOX5, PTGS1, PTGS2, PPARG
PENTETIC ACID: CDKN1A, KDM4E, GMNN
  A pentacarboxylic acid that has formula C14H23N3O10. (Chemical Entities of Biological Interest Ontology, CHEBI_35739)
VILANTEROL TRIFENATATE: ADRB2
MEK INHIBITOR RO4987655: FGFR2, FGFR3, FGFR1, MAP2K1, BRAF
PYRIDOSTIGMINE BROMIDE: ACHE, AR
DIBUTYLDICHLOROSTANNANE: RXRA, PPARD, NR3C1, NFE2L2, AR
CHEMBL:CHEMBL532849: MAPK1, ATAD5, HSD17B10, GMNN
RHO KINASE INHIBITOR IV: ROCK2, AURKA
MIDODRINE HYDROCHLORIDE: ADRA1B, ADRA1D, ADRA1A
CHEMBL:CHEMBL577662: ATAD5, NFE2L2
RS 67333: HTR4
MUSCARINIC TOXIN 3: CHRM5, CHRM4, ADRA2A, CHRM2, CHRM3, CHRM1
QUINALDINE BLUE: BLM, THRB, USP1
CHEMBL:CHEMBL51697: NFKB1, CYP2D6
BRD4 INHIBITOR PLX2853: BRD4
OPC-21268: OXTR, AVPR2, AVPR1A
CHEMBL:CHEMBL876: HIF1A, CYP2C9, GMNN, CYP3A4
CROMOLYN SODIUM: TNF, AR
ISOPROTERENOL SULFATE: ADRB3, ADRB1, ADRB2
GLYCEROL PHENYLBUTYRATE: ASL, NAGS, OTC, CPS1, ARG1, ASS1
RECOMBINANT FLT3 LIGAND: CBL, FCGR3A, BAX
KHK-2866: HBEGF
BIS(PIPERIDINYLTHIOCARBONYL)DISULFIDE: AR
LDN-91946: UCHL1
DEUCRICTIBANT: BDKRB2
RECOMBINANT FIBROBLAST GROWTH FACTOR 6: FGFR4
CHEMBL:CHEMBL2094549: CYP2C9, CYP2C19, CYP1A2, CYP3A4
